Organism: Drosophila melanogaster
Source: Gene Ontology annotations
Aspect: molecular function
Evidence codes: IBA biological aspect of ancestor; IEA electronic annotation; IMP mutant phenotype; NAS non-traceable author statement

Genes annotated directly (2):
- CG32281 (uncharacterized protein): enables, IBA
- Mt2: enables, IMP (part of tRNA stabilization) PMID:20679393

Genes annotated directly: enables, IEA (4):
- CG17807 (uncharacterized protein)
- Trm7-32
- Trm7-34
- fid (fire dancer)

Complexes and other annotated entities (1):
- Mitochondrial ribonuclease P complex: enables, NAS PMID:27131785

Further genes annotated to more specific terms (16):
- CG4045 (uncharacterized protein)
- CG18596 (uncharacterized protein)
- CG3808 (uncharacterized protein)
- CG18048 (uncharacterized protein)
- Trm1
- CG34195 (uncharacterized protein)
- CG1074 (uncharacterized protein)
- CG14618 (uncharacterized protein)
- CG12822 (uncharacterized protein)
- Mettl2
- Nsun2 (NOP2-Sun domain family, member 2)
- CG9386 (uncharacterized protein)
- CG18853 (uncharacterized protein)
- rswl (roswell)
- Trmt61
- CG11109 (uncharacterized protein)

GO term: tRNA methyltransferase activity
Catalysis of the transfer of a methyl group from a donor to a nucleoside residue in a tRNA molecule. The methyl group can be transfered to the nucleobase or to the ribose group of the nucleoside.
Identifier: GO:0008175
Parent terms: is a RNA methyltransferase activity; is a catalytic activity, acting on a tRNA
Child terms with annotated genes: tRNA (uridine) methyltransferase activity (4); tRNA (guanine) methyltransferase activity (9); tRNA (adenine) methyltransferase activity (5); tRNA (cytidine) methyltransferase activity (8)
